Organism: Homo sapiens
Source: GeneSigDB
Tissue: Stem Cell
Study organism: Human
Platform: Illumina HumanWG 6 V1
Source paper: PMID 18332228, TableS41

Genes (25):
ACSL1, AKR1C2, AKR1C4, CALHM2, CDC42EP5, CEBPA, CLEC11A, DDIT4L, EPHX1, FAP, G0S2, HLA-DMA, HYI, IGFBP3, IGFBP6, MFAP2, MMD, PCSK5, PLAAT3, POSTN, RAP2A, RASD1, SCARA3, SLC17A9, TNFRSF11B

Signature: StemCell_Ng08_25genes
Table S4. Putative Adipogenic markers identified from ANOVA and post hoc analysis  Genes highlighted in bold have MSI<1000 on Day 7 and Day 14. Expression profiles of these genes are shown in figure 1(B).
